# cellular protein localization (GO:0034613)

Organism: Saccharomyces cerevisiae
Source: YeastEnrichr library GO Biological Process 2018
Set type: genes annotated to a Gene Ontology biological process

Genes (66):
- BUD4 (Bud4p)
- ATG18 (phosphoinositide binding protein ATG18)
- APM4 (Apm4p)
- WTM2 (transcriptional modulator)
- PPZ1 (salt homeostasis regulator)
- ERP6 (Erp6p)
- VPS17 (retromer subunit VPS17)
- SED5 (t-SNARE syntaxin)
- TRS33 (Trs33p)
- GYP7 (GTPase-activating protein GYP7)
- YPT31 (Rab family GTPase YPT31)
- CDC11 (septin CDC11)
- ATG21 (Atg21p)
- VPS29 (retromer subunit VPS29)
- SSO1 (syntaxin)
- GYP5 (GTPase-activating protein GYP5)
- ATG13 (serine/threonine protein kinase regulatory subunit ATG13)
- AIM44 (Aim44p)
- DRS2 (aminophospholipid-translocating P4-type ATPase DRS2)
- MDR1 (GTPase-activating protein MDR1)
- RAD7 (UV-damaged DNA-binding protein RAD7)
- DMA2 (ubiquitin-conjugating protein DMA2)
- HSV2 (phosphatidylinositol-3,5-bisphosphate binding protein HSV2)
- ATG11 (autophagy protein ATG11)
- HDA1 (histone deacetylase HDA1)
- DMA1 (ubiquitin-conjugating protein DMA1)
- ARL1 (Arf family GTPase ARL1)
- ATG29 (Atg29p)
- ERP5 (Erp5p)
- MSB3 (Rab GTPase-activating protein MSB3)
- YHR022C (uncharacterized protein)
- YPT32 (Rab family GTPase YPT32)
- NVJ1 (Nvj1p)
- RGL1 (Rgl1p)
- VPS21 (Rab family GTPase VPS21)
- DIF1 (Dif1p)
- GYP6 (GTPase-activating protein GYP6)
- ATG27 (Atg27p)
- CUR1 (Cur1p)
- SPR28 (septin SPR28)
- EMP70 (Emp70p)
- ATG17 (protein kinase regulatory subunit ATG17)
- TLG2 (t-SNARE syntaxin TLG2)
- SHS1 (septin SHS1)
- YPT10 (Rab family GTPase YPT10)
- ATG23 (Atg23p)
- ERP2 (Erp2p)
- BCY1 (cAMP-dependent protein kinase regulatory subunit BCY1)
- KSP1 (putative serine/threonine protein kinase KSP1)
- RAD16 (DNA repair protein RAD16)
- HAL5 (protein kinase HAL5)
- GYP1 (GTPase-activating protein GYP1)
- ERP3 (Erp3p)
- SEC4 (Rab family GTPase SEC4)
- SAT4 (serine/threonine protein kinase SAT4)
- ARL3 (Arf family GTPase ARL3)
- RTS1 (protein phosphatase 2A regulatory subunit RTS1)
- SSO2 (syntaxin)
- SAR1 (Arf family GTPase SAR1)
- CDC10 (septin CDC10)
- CDC12 (septin CDC12)
- YPT11 (Rab family GTPase YPT11)
- TLG1 (Tlg1p)
- ERP4 (Erp4p)
- ERP1 (Erp1p)
- MSB4 (Rab GTPase-activating protein MSB4)
